# Ctf18 RFC-like complex

Organism: Drosophila melanogaster
Source: Gene Ontology annotations
Aspect: cellular component
Evidence codes: IBA biological aspect of ancestor; IEA electronic annotation; ISS sequence or structural similarity

A heptameric complex related to replication factor C, which loads the DNA polymerase processivity factor proliferating cell nuclear antigen (PCNA) onto DNA and plays a vital role in chromosome cohesion. In Saccharomyces the subunits are known as Ctf18p, Rfc2p, Rfc3p, Rfc4p, Rfc5p, Dcc1p, and Ctf8p.

Genes annotated directly (3):
- CG34001 (uncharacterized protein): part of, IEA
- CG11788 (uncharacterized protein): part of, IEA; IBA
- cutlet (cutlet): part of, ISS

Identifier: GO:0031390
Synonyms: Ctf18-RFC; Ctf18-RLC; RFC (Ctf18)
Parent terms: is a nuclear protein-containing complex; part of chromosome
